# C3orf58

Organism: Homo sapiens
Source: miEAA, NPInter mature

microRNAs (108):
- hsa-miR-101-3p
- hsa-miR-1226-3p
- hsa-miR-124-3p
- hsa-miR-1246
- hsa-miR-127-3p
- hsa-miR-1294
- hsa-miR-1305
- hsa-miR-130a-3p
- hsa-miR-130b-3p
- hsa-miR-132-3p
- hsa-miR-139-3p
- hsa-miR-142-3p
- hsa-miR-143-3p
- hsa-miR-144-3p
- hsa-miR-146a-3p
- hsa-miR-148a-3p
- hsa-miR-148b-3p
- hsa-miR-150-3p
- hsa-miR-152-3p
- hsa-miR-155-3p
- hsa-miR-16-2-3p
- hsa-miR-182-3p
- hsa-miR-186-3p
- hsa-miR-194-5p
- hsa-miR-195-3p
- hsa-miR-200c-3p
- hsa-miR-2052
- hsa-miR-212-3p
- hsa-miR-223-3p
- hsa-miR-27a-3p
- hsa-miR-27b-3p
- hsa-miR-298
- hsa-miR-29a-3p
- hsa-miR-301a-3p
- hsa-miR-301b-3p
- hsa-miR-302c-3p
- hsa-miR-3065-3p
- hsa-miR-30a-3p
- hsa-miR-30b-3p
- hsa-miR-30c-1-3p
- hsa-miR-30d-3p
- hsa-miR-30e-3p
- hsa-miR-3133
- hsa-miR-3134
- hsa-miR-3143
- hsa-miR-3156-5p
- hsa-miR-3163
- hsa-miR-3193
- hsa-miR-338-3p
- hsa-miR-340-3p
- hsa-miR-34b-3p
- hsa-miR-361-3p
- hsa-miR-373-3p
- hsa-miR-4269
- hsa-miR-4270
- hsa-miR-4272
- hsa-miR-4295
- hsa-miR-454-3p
- hsa-miR-490-3p
- hsa-miR-499a-3p
- hsa-miR-501-3p
- hsa-miR-502-3p
- hsa-miR-506-3p
- hsa-miR-512-3p
- hsa-miR-513a-3p
- hsa-miR-518d-3p
- hsa-miR-518e-3p
- hsa-miR-518f-3p
- hsa-miR-519a-3p
- hsa-miR-519b-3p
- hsa-miR-519c-3p
- hsa-miR-520c-3p
- hsa-miR-522-3p
- hsa-miR-523-3p
- hsa-miR-524-3p
- hsa-miR-526a-5p
- hsa-miR-545-3p
- hsa-miR-548a-5p
- hsa-miR-548b-3p
- hsa-miR-548c-3p
- hsa-miR-548d-3p
- hsa-miR-548h-5p
- hsa-miR-548i
- hsa-miR-548j-5p
- hsa-miR-548n
- hsa-miR-548u
- hsa-miR-548w
- hsa-miR-550a-3p
- hsa-miR-559
- hsa-miR-573
- hsa-miR-582-3p
- hsa-miR-590-3p
- hsa-miR-600
- hsa-miR-607
- hsa-miR-616-3p
- hsa-miR-624-3p
- hsa-miR-633
- hsa-miR-641
- hsa-miR-645
- hsa-miR-654-3p
- hsa-miR-656-3p
- hsa-miR-664a-3p
- hsa-miR-670-3p
- hsa-miR-770-5p
- hsa-miR-802
- hsa-miR-892a
- hsa-miR-939-5p
- hsa-miR-96-3p
